Organism: Candida dubliniensis CD36
Source: Gene Ontology annotations
Aspect: biological process
Evidence codes: IEA electronic annotation

Genes annotated directly (3):
- ADE5,7 (bifunctional aminoimidazole ribotide synthase/glycinamide ribotide synthase): acts upstream of or within, IEA
- MIS11 (trifunctional formate-tetrahydrofolate ligase/methenyltetrahydrofolate cyclohydrolase/methylenetetrahydrofolate dehydrogenase): acts upstream of or within, IEA
- ADE4 (amidophosphoribosyltransferase): acts upstream of or within, IEA

Further genes annotated to more specific terms (2):
- ADE1 (phosphoribosylaminoimidazolesuccinocarboxamide synthase)
- MET6 (5-methyltetrahydropteroyltriglutamate-homocysteine S-methyltransferase)

GO term: purine nucleobase biosynthetic process
The chemical reactions and pathways resulting in the formation of purine nucleobases, one of the two classes of nitrogen-containing ring compounds found in DNA and RNA, which include adenine and guanine.
Identifier: GO:0009113
Synonyms: purine base anabolism; purine base biosynthesis; purine base biosynthetic process; purine base formation; purine base synthesis
Parent terms: is a purine nucleobase metabolic process; is a nucleobase biosynthetic process; is a purine-containing compound biosynthetic process
Child terms with annotated genes: adenine biosynthetic process (2)
